Compound: CHEMBL2062936
Species: Homo sapiens
Database: DSigDB
Evidence: kinase inhibitor profiling, Roche panel

Targets (17):
- DYRK3 (dual specificity tyrosine phosphorylation regulated kinase 3): Ki 5.01187 nM
- MAP4K4 (mitogen-activated protein kinase kinase kinase kinase 4): Ki 3.16228 nM
- DYRK1A (dual specificity tyrosine phosphorylation regulated kinase 1A): Ki 1.99526 nM
- ROCK1 (Rho associated coiled-coil containing protein kinase 1): Ki 7.94328 nM
- ROCK2 (Rho associated coiled-coil containing protein kinase 2): Ki 3.98107 nM
- CDK2 (cyclin dependent kinase 2): Ki 12.5893 nM
- CDK9 (cyclin dependent kinase 9): Ki 1.25893 nM
- DYRK1B (dual specificity tyrosine phosphorylation regulated kinase 1B): Ki 2.51189 nM
- CLK2 (CDC like kinase 2): Ki 7.94328 nM
- CDK5 (cyclin dependent kinase 5): Ki 10.0 nM
- FLT3 (fms related receptor tyrosine kinase 3): Ki 12.5893 nM
- CDC7 (cell division cycle 7): Ki 0.158489 nM
- MINK1 (misshapen like kinase 1): Ki 3.16228 nM
- PKN2 (protein kinase N2): Ki 7.94328 nM
- LRRK2 (leucine rich repeat kinase 2): Ki 7.94328 nM
- CDK8 (cyclin dependent kinase 8): Ki 0.794328 nM
- MELK (maternal embryonic leucine zipper kinase): Ki 5.01187 nM
